Gene set: pdcd10
Organism: Homo sapiens
Source: Harmonizome dataset GeneRIF Biological Term Annotations
Set type: biological term
Association: gene-biological term associations from literature-supported statements describing functions of genes
Measurement: association by literature curation
programmed cell death 10. This gene encodes an evolutionarily conserved protein associated with cell apoptosis. The protein interacts with the serine/threonine protein kinase MST4 to modulate the extracellular signal-regulated kinase (ERK) pathway. It also interacts with and is phosphoryated by serine/threonine kinase 25, and is thought to function in a signaling pathway essential for vascular developent. Mutations in this gene are one cause of cerebral cavernous malformations, which are vascular malformations that cause seizures and cerebral hemorrhages. Multiple alternatively spliced variants, encoding the same protein, have been identified. [provided by RefSeq, Jul 2008] (NCBI Entrez Gene Database, 11235)

Genes (6):
CCM2 HEG1 KRIT1 PDCD10 STK25 STK26
